# Decreased Subcutaneous Adipose Tissue Amount MP:0008844

Organism: Mus musculus
Source: Enrichr library MGI Mammalian Phenotype Level 4 2024
Set type: genes associated with a phenotype
Resource: http://www.informatics.jax.org/

Genes (88):
Acacb Adamts17 Aktip Alkal2 Angptl2 Ap1s2 Arhgap5 Atm B4galt1 Bag3 Bmal1 Brca1 Bscl2 Bub1b C1qtnf1 Cav1 Cby1 Ccdc3 Ccdc92 Cdkal1 Chd2 Cidec Cisd2 Cnot3 Cnot6l
Col5a3 Dgat2 Dhcr24 Dsg3 Dsg4 Ebf1 Efemp1 Ercc1 Fabp5 Fbn1 Fmo5 Gatm Gcgr Hat1 Hells Igf2bp2 INS Kcnj11 Kl Krt71 Lbr Lipa Lipe Lmna Lypd3
Maf1 Mapk8 Mbd5 Mir378a Mtfmt Pdyn Phf2 Pik3r1 Pkp1 Plin1 Plin2 Pnpla7 Polg Ppard Pparg Pgf Ptpn11 Pycr2 Rassf9 Rln3 Rps9 Serpine1 Sertad2 Sh3kbp1 Sh3pxd2b
Sik3 Sirt6 Sirt7 Snrk Sqstm1 Sra1 Stim1 Tgfb1 Trp53 Trpv1 Twist2 Zmpste24 ZNF469
